# normal meiotic DNA double-strand break formation

Organism: Schizosaccharomyces pombe
Source: PomBase single-locus phenotype annotations

A cellular process phenotype in which generation of double-strand breaks at defined hotspots throughout the genome during meiosis I is normal (i.e. indistinguishable from wild type).

Genes whose perturbation gives this phenotype (6):
- rad50 (DNA repair protein Rad50): rad50S (amino_acid_mutation, Not assayed or wild type, gel electrophoresis) PMID:19023408; rad50delta (deletion, gel electrophoresis) PMID:15238514
- mus81 (Holliday junction resolvase subunit Mus81): mus81delta (deletion, gel electrophoresis) PMID:15238514
- mre11 (Mre11 nuclease): mre11delta (deletion, gel electrophoresis) PMID:15238514
- rad51 (RecA family recombinase RAD51): rad51delta (deletion, gel electrophoresis) PMID:15238514
- swi5 (protein Swi5): swi5-39 (partial_amino_acid_deletion, Not assayed or wild type, gel electrophoresis) PMID:15238514
- dmc1 (RecA family recombinase DMC1): dmc1delta (deletion, gel electrophoresis) PMID:15238514

Identifier: FYPO:0005136
Parent terms: is a normal meiotic cell cycle process
